Organism: Mus musculus
Source: Alliance of Genome Resources curated wild-type expression
Aspect: anatomical structure

Genes expressed here (14):
- Flt1 (FMS-like tyrosine kinase 1): (TS13, knock-in reporter) PMID:7596436
- Cd34 (CD34 antigen): (TS12, RNA in situ) PMID:9310481; (TS13, RNA in situ) PMID:9310481
- Ets1 (Ets proto-oncogene 1, transcription factor): (TS14, RNA in situ) PMID:19942620
- Fn1 (fibronectin 1): (TS13, immunohistochemistry) PMID:8306876
- Npr3 (natriuretic peptide receptor 3): (TS13, knock-in reporter) PMID:27056912
- Pecam1 (platelet/endothelial cell adhesion molecule 1): (TS14, immunohistochemistry) PMID:12879075; (TS14, immunohistochemistry) PMID:9204896
- Notch1 (notch 1): (TS13, immunohistochemistry) PMID:17685488
- Nrg1 (neuregulin 1): (TS14, RNA in situ) PMID:9342050
- Tgfb1 (transforming growth factor, beta 1): (TS13, RNA in situ) PMID:1373953; (TS14, RNA in situ) PMID:7687212; 1 more
- Nfatc1 (nuclear factor of activated T cells, cytoplasmic, calcineurin dependent 1): (TS12, immunohistochemistry) PMID:9515964
- Ippk (inositol 1,3,4,5,6-pentakisphosphate 2-kinase): (TS14, knock-in reporter) PMID:15939868
- Mtus1 (mitochondrial tumor suppressor 1): (TS13, RNA in situ) PMID:24288149
- Mest (mesoderm specific transcript): (TS13, RNA in situ) PMID:12242721
- Myzap (myocardial zonula adherens protein): (TS14, RNA in situ) PMID:20093627

Structure: primitive ventricle endocardial tube
Identifier: EMAPA:16352
Parent terms: is a endocardial tube; part of primitive ventricle
